Organism: Homo sapiens
Source: Probes & Drugs

Targets (4):
- CASP6 (caspase 6): biochemical pActivity 6.9
- CASP8 (caspase 8): biochemical pActivity 8.3
- CASP3 (caspase 3): biochemical pActivity 6.39
- CASP1 (caspase 1): biochemical pActivity 8.22

Compound: PD088691
